Phenotype: Macronodular adrenal hyperplasia
Organism: Homo sapiens
Source: Human Phenotype Ontology gene annotations
Identifier: HP:0008231
Parent terms: is a Adrenal hyperplasia

Genes with this phenotype in their diseases (4):
- ARMC5 (armadillo repeat containing 5): Cushing syndrome due to bilateral macronodular adrenocortical disease (ORPHA:189427, obligate); ACTH-independent macronodular adrenal hyperplasia 2 (OMIM:615954)
- GNAS (GNAS complex locus): Cushing syndrome due to bilateral macronodular adrenocortical disease (ORPHA:189427, obligate); ACTH-independent macronodular adrenal hyperplasia 1 (OMIM:219080)
- KDM1A (lysine demethylase 1A): Cushing syndrome due to bilateral macronodular adrenocortical disease (ORPHA:189427, obligate); ACTH-independent Macronodular Adrenal Hyperplasia 3 (OMIM:620990, 16/16)
- PRKAR1A (protein kinase cAMP-dependent type I regulatory subunit alpha): Carney complex, type 1 (OMIM:160980, 1/1)
